Organism: Candida albicans SC5314
Source: Gene Ontology annotations
Aspect: cellular component
Evidence codes: IBA biological aspect of ancestor

Genes annotated directly (1):
- CAALFM_C202840CA (uncharacterized protein): is active in, IBA

GO term: tubular endosome
A network of fine tubules in the vicinity of the Golgi complex and around the centriole.
Identifier: GO:0097422
Parent terms: is a cellular anatomical structure; part of endosome
